Organism: Escherichia coli K-12
Source: Gene Ontology annotations
Aspect: biological process
Evidence codes: IEA electronic annotation; IMP mutant phenotype

Genes annotated directly (7):
- priA (primosomal protein N'): acts upstream of or within, IMP PMID:1826559
- priB (primosomal replication protein N): acts upstream of or within, IMP PMID:9006055
- pcnB (poly(A) polymerase I): involved in, IMP PMID:2537812
- pepA (aminopeptidase A/I): acts upstream of or within, IMP PMID:2670557
- ybfE (ribbon-helix-helix domain-containing protein YbfE): involved in, IEA
- xerC (site-specific tyrosine recombinase): acts upstream of or within, IMP PMID:2254268; IMP PMID:8195072
- xerD (site-specific recombinase): acts upstream of or within, IMP PMID:8195072

Further genes annotated to more specific terms (2):
parC, parE

GO term: plasmid maintenance
The maintenance of the integrity of extrachromosomal plasmid DNA; includes processes that ensure plasmids are retained in the daughter cells after cell division.
Identifier: GO:0006276
Parent terms: is a cellular process
Child terms with annotated genes: plasmid partitioning (2)
